TCF7L2 (transcription factor 7 like 2)
Homo sapiens, ChEA3 tissue library, skin

Content: genes co-expressed with the factor in samples of this tissue

Co-expressed genes (300):
MANSC1 ARID2 ZNF345 RP5-1000K24.2 ZNF677 STXBP3 RBM43 UBE2B MPIG6B ZFP14 AK7 CD300LG TRA2A ZNF599 TBL1XR1 DPY19L1P1 BCL2L15 LRRC34 TCF23 NLRP12 PTCHD1 BKGD TM2D1 HNRNPH1 RCOR3
ETFBKMT NACA4P DGKB N4BP2L2 CSNK1A1 GSDMB RP11-566K19.12 NACA3P MYLK4 SVOP SMIM14 NR5A2 ZNF169 PTBP2 RAB1A GHR LUZP2 KLB CEACAM22P TMEM14A AC110926.4 RP11-586D19.1 CTRC TRPV1 CHST6
PPIL3 DZANK1 SPAG16 HDIP1 YWHAQP5 PLEKHD1 RNF212 GABPB2 TMEM130 EIF4E FAM221A RFFL PCDHA9 KLHL26 CYP17A1 C1orf56 FAM204A PCDHGA8 PNISR SCN1A CCDC198 SSPN NPFFR1 TVP23C SLC71A3P
PSPN MAN1C1 RORB AP006285.1 AP006285.2 TRAPPC2 PMCHL1 ZNF829 COQ10B CA13 GLIPR1L2 TMEM169 BRD3OS WNT9B GPR12 MT-CYB RP1-217P22.2 CNTD1 CACNG8 ZNF385C NFYB FAM227A KCNK3 SLC24A2 RP11-58E21.1
KBTBD12 HAMP AC016712.1 PPP1CB TAS2R4 TLR10 GLCCI1 ABHD1 RAB21 ARID4B ABHD18 ZFAND6 CFAP97D1 CRX SCN3B FAM153B MTFMT LRIG2 CIBAR1P2 MOBP MAT2B SLC36A2 FAM186A CTD-2287O16.1 CTD-2290C23.1
ZKSCAN3 C8orf34 COX18 GLB1L3 LIX1 NDUFA5 RP1-278E11.3 IZUMO1 RP11-229P13.2 BMS1P1 PCMTD1 SLC47A1 MKRN9P ZC2HC1A ZNF726 ART3 TFAP2C VWC2 SPIB SRGAP2C ZNF382 RHEX DUSP19 MBIP KCNC2
CYP1A2 SCARF1 EXOC3L2 ZNF548 HOXA3 PDE4C SRRM1 LINC03042 WBP2NL ZNG1B FRRS1L FAM74A4 ATP1A4 SPCS1 ZNF154 PCDHB16 TMBIM4 FNIP1 GPRASP3 RP11-307A17.2 PDCD6IPP2 PSMD5 LILRA2 RP11-290L7.5 FAM161A
ZNF681 FFAR4 KIR3DX1 PPP5D1P SHLD2P1 PPP6C R3HDM2 MARCHF6 YPEL1 C2orf92 GTF2IP1 CATSPERG CFAP92 SRP19 ARGLU1 BP-2189O9.2 ADGRD2 SMNDC1 NR1I3 STRC CCL28 AC006386.1 AC012005.1 BEND2 CFHR1
DIPK2A CTC-281F24.3 VSIG1 CCDC62 HMGB1P39 NCMAP CDC37L1 RPL23 TRIM58 TM2D3 CH507-9B2.9 BORCS7 BTNL9 PSMG4 MORF4L1 FAM153A RPS6P20 PDS5B RP11-169L17.3 RPL31P11 ZRANB2 CCDC152 SPMIP5 ZNF774 SUMO1
USP32P2 PRR27 ACOXL PRR19 MTCO1P25 ZBTB25 CDC20B CHRNA7 KCTD6 RAB33B POLN RABL2A SLC26A8 CRTAM MRPS17P1 CYP3A43 UNGP1 NKAP ANKRD62 SNIP1 TMEM213 ZIM3 RUNX1T1 DRAXIN SCAI
HMGN3 ACADL YTHDC2 ADGRG2 ACBD7 MEFV PTGES3L IZUMO2 ZNF273 ZNF843 USP6 AK9 TMEM78 CTD-2026D20.3 ZNF556 CLNK HSD17B13 PCDHB11 FAM153CP POU5F1B GABARAPL2 ASB18 TMEM220 NPAP1 MSANTD1
AL354828.1 PCMT1 AGXT ZNF713 RHBG FCAR RP11-44F14.1 ATP1B4 LCTL LILRA6 TERB1 ONECUT3 ZNF620 GIMAP2 SLC52A1 IYD RNASE4 KHDC4 KIF3A ACKR2 KLF2P4 ZNF660 SLIRP-OT1 TRIT1 ST8SIA5
